Set: slight
Species: Homo sapiens
Database: Harmonizome dataset GeneRIF Biological Term Annotations
Set type: biological term
Association: gene-biological term associations from literature-supported statements describing functions of genes
Measurement: association by literature curation

Genes (78):
AMH, APBB1, APP, B2M, BACE1, BAD, BRAF, BST2, CASP3, CASP8, CCNB1, CCR5, CD14, CD40, CD44, CD80, CD83, CD86, CHRNA7, CRP, CRYAA, CRYAB, CXCL8, CYGB, CYP2C9,
CYP4F2, DCDC2, DLG4, DNM2, FGB, FGF4, GGT1, GHRL, GPC5, GSK3B, HBB, HLA-DRA, HRH1, HTT, IL1B, IL1RN, IL4, IL6, KCNK5, KLK11, L1TD1, LAIR1, LEP, LEPQTL1, LIG4,
MAPK14, MIR146A, MIR21, MMP1, MUC16, NAT2, NCR2, NPPB, PCNA, PDZD2, PSEN1, PTK2, RAPGEF3, RAPGEF4, ROBO1, RXRA, SERPINB5, SLC6A3, TIA1, TLR1, TNF, TNFRSF1A, TNFRSF1B, TNFSF10, UCP2,
VDR, VEGFA, VKORC1
